SLC12A6
Homo sapiens, Enrichr library BioPlex 2017

Set type: proteins that physically interact with the named protein or belong to its complex
Resource: http://bioplex.hms.harvard.edu/

Genes (13):
SLC4A8, GPR21, NMUR2, ENTREP1, LGALS9C, LGALS9, CD79B, SLC17A2, LGALS8, NRN1, LGALS3, ZNRF4, PTGIR
